Relations of Homo sapiens OSR2 in curated interaction databases, through Pathway Commons

OSR2 interacts with APEX1 (BioGRID) [PMID 28986522]; CRBN (BioGRID) [PMID 30385546]; ELAVL1 (BioGRID) [PMID 19322201]; KRTAP6-1 (IntAct/BioGRID) [PMID 32296183]; LIMS1 (IntAct/BioGRID) [PMID 23414517]; PSMA3 (IntAct/BioGRID) [PMID 25416956]; SCGN (BioGRID) [PMID 33961781]; TLE3 (BioGRID) [PMID 33961781].